Gene set: interleukin-2 receptor complex
Species: Homo sapiens
Database: Harmonizome dataset COMPARTMENTS Text-mining Protein Localization Evidence Scores
Description: A protein complex that binds interleukin-2; comprises alpha, beta, and gamma subunits. (Gene Ontology, GO_0005893)
Set type: cellular component
Association: protein-cellular component associations from automated text-mining of biomedical literature
Measurement: association by text-mining

Genes (29):
- IL2 (interleukin 2)
- IL2RA (interleukin 2 receptor subunit alpha)
- JAK3 (Janus kinase 3)
- JAK1 (Janus kinase 1)
- IL15 (interleukin 15)
- IL2RG (interleukin 2 receptor subunit gamma)
- SON (SON DNA and RNA binding protein)
- LCK (LCK proto-oncogene, Src family tyrosine kinase)
- B4GALNT1 (beta-1,4-N-acetyl-galactosaminyltransferase 1)
- EPOR (erythropoietin receptor)
- PTPN6 (protein tyrosine phosphatase non-receptor type 6)
- FCER2 (Fc epsilon receptor II)
- CHPF (chondroitin polymerizing factor)
- ETFA (electron transfer flavoprotein subunit alpha)
- LYN (LYN proto-oncogene, Src family tyrosine kinase)
- FGR (FGR proto-oncogene, Src family tyrosine kinase)
- PTPN3 (protein tyrosine phosphatase non-receptor type 3)
- FOXP3 (forkhead box P3)
- CD48 (CD48 molecule)
- IL7R (interleukin 7 receptor)
- SRRM1 (serine and arginine repetitive matrix 1)
- HCK (HCK proto-oncogene, Src family tyrosine kinase)
- STAT5B (signal transducer and activator of transcription 5B)
- PRF1 (perforin 1)
- TRAF3 (TNF receptor associated factor 3)
- JAK2 (Janus kinase 2)
- IRS2 (insulin receptor substrate 2)
- SOCS3 (suppressor of cytokine signaling 3)
- STAT6 (signal transducer and activator of transcription 6)
